# Advanced Renal Cell Carcinoma

Organism: Homo sapiens
Source: DisGeNET, all sources
Class: Neoplastic Process

Score 0.1 to 0.3 (2):
MTOR VEGFA

Score below 0.1, mostly text-mined (25):
KDR VHL PDCD1 CD274 SMUG1 ACVRL1 BSG CSF2 CTLA4 EGFR FLT1 IL2 IL6 CXCL8 MYC RPL17 SELE SNCA STAT1 TNF SPATA2 BRD4 RIOX2 MIR10A RPL17-C18orf32

UMLS: C4727069
